# hereditary spastic paraplegia 50

Organism: Homo sapiens
Source: GenCC gene-disease validity submissions

Genes (1):
- AP4M1 (adaptor related protein complex 4 subunit mu 1): moderate (autosomal recessive, Ambry Genetics); definitive (autosomal recessive, Ambry Genetics); strong (autosomal recessive, Labcorp Genetics (formerly Invitae)) PMID:24700674 PMID:25496299; strong (autosomal recessive, G2P) PMID:19559397; 1 more

Identifier: MONDO:0013048
